GO term: CDP-choline pathway
Species: Homo sapiens
Database: Gene Ontology annotations
Description: The phosphatidylcholine biosynthetic process that begins with the phosphorylation of choline and ends with the combination of CDP-choline with diacylglycerol to form phosphatidylcholine.
Identifier: GO:0006657
Synonyms: Kennedy pathway; phosphatidylcholine biosynthesis from choline
Parent terms: is a phosphatidylcholine biosynthetic process
Aspect: biological process
Evidence codes: IBA biological aspect of ancestor; IDA direct assay; IEA electronic annotation; ISS sequence or structural similarity; NAS non-traceable author statement

Genes annotated directly (5):
- CHKA (choline kinase alpha): involved in, IBA
- CHKB (choline kinase beta): involved in, IBA
- CHPT1 (choline phosphotransferase 1): involved in, NAS PMID:10893425
- PCYT1A (phosphate cytidylyltransferase 1A, choline): involved in, IDA PMID:10480912; IEA; ISS
- PCYT1B (phosphate cytidylyltransferase 1B, choline): involved in, IDA PMID:10480912; IEA
